PMC6680049-41419 2019 1821 MOESM1 ESM.docx-3-differentially Expressed PI3K AKT Members 4 AKT1
Homo sapiens, Enrichr library Rummagene kinases

Study: PMC6680049
Set type: gene sets mined from supplementary tables of open-access papers
Resource: https://rummagene.com/

Genes (14):
JAK1 CDK6 PIK3CD FGFR1 PTEN CCND1 VEGFC VEGFB RAF1 LAMA1 PGF KIT SOS2 FGF13
